Organism: Bos taurus
Source: Gene Ontology annotations
Aspect: biological process
Evidence codes: IEA electronic annotation

Genes annotated directly (1):
- OCSTAMP (osteoclast stimulatory transmembrane protein): involved in, IEA

Further genes annotated to more specific terms (4):
SH3PXD2A, DCSTAMP, CD81, TCTA

GO term: multinuclear osteoclast differentiation
The process in which a relatively unspecialized monocyte acquires the specialized features of a multinuclear osteoclast. An osteoclast is a specialized phagocytic cell associated with the absorption and removal of the mineralized matrix of bone tissue.
Identifier: GO:0072674
Parent terms: is a osteoclast differentiation
Child terms with annotated genes: osteoclast fusion (4)
